IA-LM
Homo sapiens, Harmonizome dataset Sanger Dependency Map Cancer Cell Line Proteomics

cell line derived from Non-Small Cell Lung Carcinoma Metastasis (Cell Model Passports, SIDM00306)

Link: https://cellmodelpassports.sanger.ac.uk/passports/SIDM00306
Set type: cell line
Association: gene-cell line associations by differential expression of genes across cell lines
Measurement: protein expression by mass spectrometry

Higher abundance (97):
- TIMM10 (translocase of inner mitochondrial membrane 10)
- TIGAR (TP53 induced glycolysis regulatory phosphatase)
- RPP30 (ribonuclease P/MRP subunit p30)
- ARNT (aryl hydrocarbon receptor nuclear translocator)
- ZNF384 (zinc finger protein 384)
- STRAP (serine/threonine kinase receptor associated protein)
- VPS37A (VPS37A subunit of ESCRT-I)
- SDAD1 (SDA1 domain containing 1)
- TOMM34 (translocase of outer mitochondrial membrane 34)
- WNK1 (WNK lysine deficient protein kinase 1)
- NPM1 (nucleophosmin 1)
- TRC-GCA13-1 (tRNA-Cys (anticodon GCA) 13-1)
- DNM1L (dynamin 1L)
- JUN (Jun proto-oncogene, AP-1 transcription factor subunit)
- RNF113A (ring finger protein 113A)
- COPS7A (COP9 signalosome subunit 7A)
- IPO8 (importin 8)
- PNO1 (partner of NOB1 homolog)
- YARS2 (tyrosyl-tRNA synthetase 2)
- RGS10 (regulator of G protein signaling 10)
- AARS2 (alanyl-tRNA synthetase 2, mitochondrial)
- EIF6 (eukaryotic translation initiation factor 6)
- PLEKHA5 (pleckstrin homology domain containing A5)
- SH3GL1 (SH3 domain containing GRB2 like 1, endophilin A2)
- TRMT1 (tRNA methyltransferase 1)
- PSMC1 (proteasome 26S subunit, ATPase 1)
- ABCB6 (ATP binding cassette subfamily B member 6 (LAN blood group))
- AKAP12 (A-kinase anchoring protein 12)
- NUDCD1 (NudC domain containing 1)
- CROCC (ciliary rootlet coiled-coil, rootletin)
- CD2AP (CD2 associated protein)
- CFL2 (cofilin 2)
- PALM2AKAP2 (PALM2 and AKAP2 fusion)
- SNX6 (sorting nexin 6)
- SNORA49 (small nucleolar RNA, H/ACA box 49)
- THOC3 (THO complex subunit 3)
- C12orf57 (chromosome 12 open reading frame 57)
- SRP54 (signal recognition particle 54)
- HMGB3 (high mobility group box 3)
- DNM1 (dynamin 1)
- PRMT3 (protein arginine methyltransferase 3)
- PTK2 (protein tyrosine kinase 2)
- RAD51AP1 (RAD51 associated protein 1)
- RALA (RAS like proto-oncogene A)
- WBP11 (WW domain binding protein 11)
- EEF1G (eukaryotic translation elongation factor 1 gamma)
- ATXN2L (ataxin 2 like)
- CEP170 (centrosomal protein 170)
- STRN3 (striatin 3)
- RNF7 (ring finger protein 7)
- RAB6B (RAB6B, member RAS oncogene family)
- BET1 (Bet1 golgi vesicular membrane trafficking protein)
- GNL2 (G protein nucleolar 2)
- MKLN1 (muskelin 1)
- PTGS2 (prostaglandin-endoperoxide synthase 2)
- FUT8 (fucosyltransferase 8)
- NR2C2AP (nuclear receptor 2C2 associated protein)
- M6PR (mannose-6-phosphate receptor, cation dependent)
- SAMD4B (sterile alpha motif domain containing 4B)
- LDHB (lactate dehydrogenase B)
- DPP9 (dipeptidyl peptidase 9)
- PDZD11 (PDZ domain containing 11)
- CTDSP1 (CTD small phosphatase 1)
- RBBP5 (RB binding protein 5, histone lysine methyltransferase complex subunit)
- TSLIG3A (tRNA splicing ligase complex subunit 3A)
- PWWP2A (PWWP domain containing 2A)
- TRAPPC6B (trafficking protein particle complex subunit 6B)
- TUFM (Tu translation elongation factor, mitochondrial)
- CTPS1 (CTP synthase 1)
- TRNT1 (tRNA nucleotidyl transferase 1)
- NOP2 (NOP2 nucleolar protein)
- ARFGAP1 (ARF GTPase activating protein 1)
- KIAA1549 (KIAA1549)
- BAP1 (BRCA1 associated deubiquitinase 1)
- NECAP1 (NECAP endocytosis associated 1)
- MAX (MYC associated transcriptional regulator X)
- PEX5 (peroxisomal biogenesis factor 5)
- PIR (pirin)
- PLS3 (plastin 3)
- SCFD1 (sec1 family domain containing 1)
- GOLT1B (golgi transport 1B)
- AFF2 (ALF transcription elongation factor 2)
- PATL1 (PAT1 homolog 1, processing body mRNA decay factor)
- GNPNAT1 (glucosamine-phosphate N-acetyltransferase 1)
- PGM3 (phosphoglucomutase 3)
- PRDM15 (PR/SET domain 15)
- FKRP (fukutin related protein)
- EIF4A2 (eukaryotic translation initiation factor 4A2)
- GAPDH (glyceraldehyde-3-phosphate dehydrogenase)
- USP1 (ubiquitin specific peptidase 1)
- HECTD1 (HECT domain E3 ubiquitin protein ligase 1)
- ITGA2 (integrin subunit alpha 2)
- RECQL (RecQ like helicase)
- SEC23B (SEC23 homolog B, COPII component)
- IFT122 (intraflagellar transport 122)
- CIROZ (ciliated left-right organizer protein containing ZP-N domains)
- ZNF280C (zinc finger protein 280C)

Lower abundance (99):
- CXorf38 (chromosome X open reading frame 38)
- IDH2 (isocitrate dehydrogenase (NADP(+)) 2)
- COQ5 (coenzyme Q5, methyltransferase)
- POLR2K (RNA polymerase II, I and III subunit K)
- HNRNPA2B1 (heterogeneous nuclear ribonucleoprotein A2/B1)
- F3 (coagulation factor III, tissue factor)
- ETV6 (ETS variant transcription factor 6)
- PSAP (prosaposin)
- ACSS2 (acyl-CoA synthetase short chain family member 2)
- PRKACA (protein kinase cAMP-activated catalytic subunit alpha)
- LRRC8D (leucine rich repeat containing 8 VRAC subunit D)
- MYADM (myeloid associated differentiation marker)
- MLH1 (mutL homolog 1)
- CPT1A (carnitine palmitoyltransferase 1A)
- SCUBE1 (signal peptide, CUB domain and EGF like domain containing 1)
- RNF167 (ring finger protein 167)
- MICAL3 (microtubule associated monooxygenase, calponin and LIM domain containing 3)
- ARMC10 (armadillo repeat containing 10)
- TRIM3 (tripartite motif containing 3)
- PDLIM1 (PDZ and LIM domain 1)
- EMC3 (ER membrane protein complex subunit 3)
- MREG (melanoregulin)
- ATP6V0D1 (ATPase H+ transporting V0 subunit d1)
- MYO1B (myosin IB)
- AK2 (adenylate kinase 2)
- BRD4 (bromodomain containing 4)
- MED25 (mediator complex subunit 25)
- ZCCHC9 (zinc finger CCHC-type containing 9)
- MIR3179-1 (microRNA 3179-1)
- TNFAIP2 (TNF alpha induced protein 2)
- CYBRD1 (cytochrome b reductase 1)
- ATP1B1 (ATPase Na+/K+ transporting subunit beta 1)
- GHITM (growth hormone inducible transmembrane protein)
- CAAP1 (caspase activity and apoptosis inhibitor 1)
- EPHB4 (EPH receptor B4)
- SLN (sarcolipin)
- FUBP1 (far upstream element binding protein 1)
- PDF (peptide deformylase, mitochondrial)
- CD36 (CD36 molecule (CD36 blood group))
- ACADM (acyl-CoA dehydrogenase medium chain)
- TRMU (tRNA mitochondrial 2-thiouridylase)
- GPT2 (glutamic--pyruvic transaminase 2)
- LRRC37A5P (leucine rich repeat containing 37 member A5, pseudogene)
- MICU1 (mitochondrial calcium uptake 1)
- ZNF692 (zinc finger protein 692)
- BAZ1B (bromodomain adjacent to zinc finger domain 1B)
- GPSM3 (G protein signaling modulator 3)
- CNP (2',3'-cyclic nucleotide 3' phosphodiesterase)
- PPP1R16A (protein phosphatase 1 regulatory subunit 16A)
- IFT88 (intraflagellar transport 88)
- SAPCD2 (suppressor APC domain containing 2)
- NUB1 (negative regulator of ubiquitin like proteins 1)
- SMARCC2 (SWI/SNF related BAF chromatin remodeling complex subunit C2)
- GOLM1 (golgi membrane protein 1)
- SRPK2 (SRSF protein kinase 2)
- PIGS (phosphatidylinositol glycan anchor biosynthesis class S)
- ENG (endoglin)
- CHD3 (chromodomain helicase DNA binding protein 3)
- BDH1 (3-hydroxybutyrate dehydrogenase 1)
- ALKBH4 (alkB homolog 4, lysine demethylase)
- DUSP12 (dual specificity phosphatase 12)
- APOC3 (apolipoprotein C3)
- DDB2 (damage specific DNA binding protein 2)
- FTH1 (ferritin heavy chain 1)
- AKAP8 (A-kinase anchoring protein 8)
- SMARCA5 (SNF2 related chromatin remodeling ATPase 5)
- SLC35F6 (solute carrier family 35 member F6)
- NAGLU (N-acetyl-alpha-glucosaminidase)
- TSLIG1 (tRNA splicing ligase complex subunit 1)
- CTSZ (cathepsin Z)
- KCTD12 (potassium channel tetramerization domain containing 12)
- DMAP1 (DNA methyltransferase 1 associated protein 1)
- BARHL1 (BarH like homeobox 1)
- GPALPP1 (GPALPP motifs containing 1)
- HNRNPH2 (heterogeneous nuclear ribonucleoprotein H2)
- HADH (hydroxyacyl-CoA dehydrogenase)
- LAMA5 (laminin subunit alpha 5)
- RABGEF1 (RAB guanine nucleotide exchange factor 1)
- SPC25 (SPC25 component of NDC80 kinetochore complex)
- SHMT1 (serine hydroxymethyltransferase 1)
- ZNF148 (zinc finger protein 148)
- POC1B (POC1 centriolar protein B)
- CAMK4 (calcium/calmodulin dependent protein kinase IV)
- EFCAB14 (EF-hand calcium binding domain 14)
- RAB39A (RAB39A, member RAS oncogene family)
- CHLSN (cholesin)
- CENPU (centromere protein U)
- PLCB4 (phospholipase C beta 4)
- CHMP4A (charged multivesicular body protein 4A)
- SCML2 (Scm polycomb group protein like 2)
- BRD7 (bromodomain containing 7)
- AP1AR (adaptor related protein complex 1 associated regulatory protein)
- HOXD3 (homeobox D3)
- KIF3B (kinesin family member 3B)
- BLTP2 (bridge-like lipid transfer protein family member 2)
- SNX5 (sorting nexin 5)
- CCPG1 (cell cycle progression 1)
- MON2 (MON2 regulator of endosome-to-Golgi trafficking)
- ITIH2 (inter-alpha-trypsin inhibitor heavy chain 2)
